Set: Brain - Frontal Cortex (BA9) Male 20-29
Species: Homo sapiens
Database: Enrichr library GTEx Tissues V8 2023
Set type: genes expressed above or below average in a tissue or tissue sample
Resource: https://gtexportal.org/home/

Up-regulated or higher (100):
STX1A, SULT4A1, GRIN2A, GRM5, PHF24, CCDC85A, APC, CAMK2N1, KCNS2, CNTNAP5, OLFM3, PRKCB, DCLK1, CNTNAP2, R3HDM1, NLK, CALM3, TMEM132D, SLC4A10, RGS7BP, RGS4, CREG2, OR14I1, LMO4, NELL1,
COL26A1, KCNV1, VSNL1, DLGAP1, RIMS3, OLFM1, HS6ST3, DPP10, SHANK1, ATXN7L3, CBLN2, NELL2, RAB6B, ENC1, KIF3C, PCDHGC5, RPH3A, C1QL3, GRIN3A, HECW1, CCK, NXPH2, PPFIA2, KCTD16, OSTN,
CUX2, DOK6, KIAA1549L, SYP, SLITRK1, FREM3, KCNC2, CDKL5, NCALD, RIMKLA, HCN1, MPPED1, FRMPD4, C11orf87, NPBWR2, ERC2, RASGRF2, SGTB, FAM163B, VSTM2A, MGAT5B, SERPINI1, HTR2A, MYO5A, PTPRT,
CHN1, YWHAG, HTR3B, CABP1, ADCY1, CBLN4, CDK5R2, GPR26, GABBR2, ATRNL1, MCHR2, SYT16, KCNH1, KCNH5, LINGO1, EPHA5, NEFL, CAMK2A, WSB2, IDS, PGM2L1, TBR1, SYT1, PLCB1, SLC17A7
